Disease: Leber congenital amaurosis 1
Species: Homo sapiens
Database: GenCC gene-disease validity submissions
Identifier: MONDO:0008764

Genes (1):
- GUCY2D (guanylate cyclase 2D, retinal): definitive (autosomal recessive, Ambry Genetics); strong (autosomal recessive, Labcorp Genetics (formerly Invitae)) PMID:8944027 PMID:10951519; definitive (autosomal recessive, G2P) PMID:8944027 PMID:12325031
